# papillary carcinoma

Organism: Mus musculus
Source: Alliance of Genome Resources disease annotations
Evidence codes: IEA electronic annotation

A carcinoma that is derives from epithelial cells with finger like projections.

Associated genes (2):
- Vegfc (vascular endothelial growth factor C): marker via orthology, IEA based on VEGFC (Hsa)
- Kiss1r (KISS1 receptor): marker via orthology, IEA based on KISS1R (Hsa)

Further genes annotated to more specific terms (4):
- Mir210 (microRNA 210)
- Prcc (papillary renal cell carcinoma (translocation-associated))
- Myc (Myc proto-oncogene, bHLH transcription factor)
- Met (met proto-oncogene, receptor tyrosine kinase)

Identifier: DOID:3113
Synonyms: papillary carcinomas
Parent terms: is a carcinoma; is a squamous cell neoplasm
Child terms with annotated genes: papillary renal cell carcinoma (4)
